Arpc4
Mus musculus, miEAA, NPInter mature

microRNAs (4):
mmu-miR-103-3p, mmu-miR-107-3p, mmu-miR-298-5p, mmu-miR-483-3p
